# RNA polymerase II CTD heptapeptide repeat kinase activity

Organism: Mus musculus
Source: Gene Ontology annotations
Aspect: molecular function
Evidence codes: IBA biological aspect of ancestor; IDA direct assay; IEA electronic annotation; IMP mutant phenotype; ISO sequence orthology; ISS sequence or structural similarity

Catalysis of the reaction: ATP + RNA polymerase II large subunit CTD heptapeptide repeat (consensus YSPTSPS) = ADP + H+ + phosphorylated RNA polymerase II.

Genes annotated directly (11):
- Cdk9 (cyclin dependent kinase 9): enables, IMP PMID:22509028; IEA; ISS; IBA; 1 more
- Cdk13 (cyclin dependent kinase 13): enables, IEA; ISS; IBA; ISO
- Dyrk1a (dual-specificity tyrosine phosphorylation regulated kinase 1a): enables, IEA; ISS; ISO
- Cdk8 (cyclin dependent kinase 8): enables, IEA
- Ccnk (cyclin K): enables, ISO PMID:9632813
- Cdk11b (cyclin dependent kinase 11B): enables, IEA; ISS; ISO
- Cdk7 (cyclin dependent kinase 7): enables, IEA; ISS; IBA; ISO
- Cdk12 (cyclin dependent kinase 12): enables, IEA; ISS; IBA; ISO
- Mapk1 (mitogen-activated protein kinase 1): enables, IDA PMID:12721286
- Cdk1 (cyclin dependent kinase 1): enables, IEA; ISO
- Brd4 (bromodomain containing 4): enables, IDA PMID:22509028; IMP PMID:22509028; ISO

Identifier: GO:0008353
Synonyms: RNA polymerase II carboxy-terminal domain kinase activity
Parent terms: is a protein serine/threonine kinase activity; is a RNA polymerase II CTD heptapeptide repeat modifying activity
Child terms with annotated genes: RNA polymerase II CTD heptapeptide repeat S2 kinase activity (1); RNA polymerase II CTD heptapeptide repeat S5 kinase activity (2)
